Organism: Rattus norvegicus
Source: Alliance of Genome Resources disease annotations
Evidence codes: IEA electronic annotation

Associated genes (1):
- Satb2 (SATB homeobox 2): implicated via orthology, IEA based on Satb2 (Mmu)

Disease: isolated cleft palate
A cleft palate seen as an isolated malformation, distinct from cleft lip with or without cleft palate.
Identifier: DOID:0110213
Synonyms: isolated cleft palate, and mental retardation
Parent terms: is a intellectual disability; is a cleft palate
